LAP3 (Saccharomyces cerevisiae): relations recorded in curated interaction databases

LAP3 interacts with CLG1 (IntAct) [PMID 16554755]; SSA1 (IntAct) [PMID 19536198]; SSA2 (IntAct) [PMID 16429126, 19536198].